# GOMF_COPPER_CHAPERONE_ACTIVITY

Organism: Homo sapiens
Source: MSigDB 2026.2.Hs, GO molecular function

copper chaperone activity

Members (8):
PARK7, SCO1, ATP7A, CCS, COX11, SCO2, COX17, ATOX1

Exact source: GO:0016531
